# chaperonin-containing t-complex

Organism: Homo sapiens
Source: Harmonizome dataset COMPARTMENTS Text-mining Protein Localization Evidence Scores
Set type: cellular component
Association: protein-cellular component associations from automated text-mining of biomedical literature
Measurement: association by text-mining

A multisubunit ring-shaped complex that mediates protein folding in the cytosol without a cofactor. (Gene Ontology, GO_0005832)

Genes (99):
SNORA29, CCT7, CCT4, CCT5, TMEM38A, HSPD1, MARVELD2, CCT3, CCT6A, CCT8, BBS12, TMEM38B, ANKRD7, CCT6B, CCT2, BBS7, PDCL, HTT, PFDN1, SPMAP2, ZPBP2, ZNF76, HSPA4, BBS10, MRC1,
PSMB2, NUBP1, NUBP2, GMFB, PPARGC1B, MARVELD3, PFDN5, BBS9, POLR2E, VRK2, ZNF143, BBS5, GABRG2, ELOB, CUL2, CLDN19, DNAJB1, UCK2, RYR1, GCN1, MYCBP, PGAM5, DPYSL2, SYPL2, MKKS,
FNDC3A, TTC8, EFTUD2, USP14, POU3F4, CYSLTR2, EGLN3, MED13, BBS1, JAM3, PRPH2, EGLN2, IGBP1, ACTB, CPN1, ACTG1, ALDOC, BBS4, SNCAIP, CCNC, PER3, MED12, ELOC, SUCLG2, HSP90AA1,
CEP290, PSMA7, HSPE1, DISC1, CKB, CDK8, UBA1, ACTC1, PEBP1, TUBB, RBX1, SIRT7, TUBA1A, SIRT4, BBS2, SIRT5, MVP, TST, HSPA8, DNAH8, SIRT6, CD79A, SPHK1, BAG2
